# succinate transmembrane transport

Organism: Mus musculus
Source: Gene Ontology annotations
Aspect: biological process
Evidence codes: IBA biological aspect of ancestor; IDA direct assay; IEA electronic annotation; ISO sequence orthology

The process in which succinate is transported across a membrane.

Genes annotated directly (6):
- Slc13a2 (solute carrier family 13 (sodium-dependent dicarboxylate transporter), member 2): involved in, IDA PMID:10966927; IDA (has target start location external side of plasma membrane; has target end location cytoplasmic side of plasma membrane) PMID:26176240; IBA; ISO; 1 more
- Slc13a5 (solute carrier family 13 (sodium-dependent citrate transporter), member 5): involved in, IEA
- Slc13a3 (solute carrier family 13 (sodium-dependent dicarboxylate transporter), member 3): involved in, IDA (has target start location external side of plasma membrane; has target end location cytoplasmic side of plasma membrane) PMID:26176240; IBA; ISO; IEA
- Slc16a1 (solute carrier family 16 (monocarboxylic acid transporters), member 1): involved in, IEA; ISO
- Slc25a1 (solute carrier family 25 (mitochondrial carrier, citrate transporter), member 1): involved in, IEA
- Slc25a10 (solute carrier family 25 (mitochondrial carrier, dicarboxylate transporter), member 10): involved in, IBA

Identifier: GO:0071422
Synonyms: succinate membrane transport; transmembrane succinate transport
Parent terms: is a succinate transport; is a carboxylic acid transmembrane transport
